intuition
Homo sapiens, Harmonizome dataset GAD Gene-Disease Associations

Knowing or understanding without conscious use of reasoning. (Thesaurus of ERIC Descriptors, 1994) (Experimental Factor Ontology, EFO_0004334)

Set type: disease
Association: gene-disease associations curated from genetic association studies
Measurement: genetic association by data aggregation from genome-wide association and other genetic association studies

Genes (7):
- MAP3K9 (mitogen-activated protein kinase kinase kinase 9)
- PID1 (phosphotyrosine interaction domain containing 1)
- ZFP90 (ZFP90 zinc finger protein)
- WWOX (WW domain containing oxidoreductase)
- HUNK (hormonally up-regulated Neu-associated kinase)
- PRKCZ (protein kinase C zeta)
- LYZL4 (lysozyme like 4)
